GO term: aminoacyl-tRNA synthetase multienzyme complex
Species: Aspergillus nidulans FGSC A4
Database: Gene Ontology annotations
Description: A multienzyme complex found in all multicellular eukaryotes composed of eight proteins with aminoacyl-tRNA synthetase activities (abbreviated as: ArgRS, AspRS, GluProRS, GlnRS, IleRS, LeuRS, LysRS, MetRS where RS is the enzyme, preceded by the amino acid it uses as a substrate) as well as three non-synthetase proteins (p43, p38, and p18) with diverse functions. Several of these subunits are known dimers, so the total polypeptide count in the multisynthetase complex is at least fifteen. All of the enzymes in this assembly catalyze the same reaction, the covalent attachment of an amino acid to either the 2'- or 3'-hydroxyl of the 3'-terminal adenosine of tRNA, but using different substrates.
Identifier: GO:0017101
Synonyms: aminoacyl-tRNA synthetase complex; multisynthetase complex
Parent terms: is a intracellular protein-containing complex; is a catalytic complex
Aspect: cellular component
Evidence codes: IBA biological aspect of ancestor

Genes annotated directly: part of, IBA (5):
ANIA_00705 ANIA_01380 ANIA_02150 dps1 erdS
